autosomal recessive nonsyndromic deafness 53
Homo sapiens, Rat Genome Database disease ontology annotations

An autosomal recessive nonsyndromic deafness that is characterized by prelingual onset with severe to profound, stable hearing loss and has material basis in mutation in the COL11A2 gene on chromosome 6p21.

Identifier: DOID:0110509
Synonyms: autosomal recessive deafness 53; AUTOSOMAL RECESSIVE NONSYNDROMIC HEARING LOSS 53; DFNB53
Parent terms: is a autosomal recessive nonsyndromic deafness
Evidence codes: EXP inferred from experiment; IAGP association of genotype and phenotype

Genes annotated directly (1):
- COL11A2 (collagen type XI alpha 2 chain): EXP from CTD; IAGP from ClinVar; IAGP from OMIM; 6 more
